Gene list: PMC3697769 F2
Species: Homo sapiens
Database: Enrichr library PFOCR Pathways 2023
Study: PMC3697769
Set type: genes read from a pathway figure of a published paper
Resource: https://pfocr.wikipathways.org/

Genes (10):
BAD, MTOR, SHE, FOXO1, GAB1, CRKL, NOTCH1, DEPTOR, JAK1, SET
